Organism: Drosophila melanogaster
Source: Gene Ontology annotations
Aspect: biological process
Evidence codes: IBA biological aspect of ancestor; IDA direct assay; IEA electronic annotation; IGI genetic interaction; IMP mutant phenotype; ISS sequence or structural similarity

Genes annotated directly (20):
- Nup54 (Nucleoporin 54kD): involved in, IMP PMID:17682050
- Fs(2)Ket (Female sterile (2) Ketel): involved in, IMP PMID:11262240; IGI with Pen PMID:9406612; IEA; IBA
- Nup358 (Nucleoporin 358kD): involved in, IMP PMID:17682050; IMP PMID:20547758; IMP (has input piwi) PMID:29735528
- Gp210 (Glycoprotein 210 kDa): involved in, ISS
- mbo (members only): involved in, IMP PMID:10921908; IBA
- msk (moleskin): involved in, IDA (has input rl) PMID:11262240; IMP PMID:23885126; IBA
- Nup50 (Nucleoporin 50kD): involved in, IMP PMID:20547758; IBA
- Nup160 (Nucleoporin 160kD): involved in, IMP PMID:20547758; IBA
- Nup75 (Nucleoporin 75kD): involved in, IMP PMID:20547758; IBA
- Nup98-96 (Nucleoporin 98-96kD): involved in, IMP PMID:20547758; IBA; IEA
- Sec13 (Secretory 13): involved in, IMP PMID:20547758; IBA
- Nup214 (Nucleoporin 214kD): involved in, IDA PMID:14638854; IMP PMID:20547758; IBA
- Nup93-1 (Nucleoporin 93kD-1): involved in, IMP PMID:20547758; IBA
- Nup205 (Nucleoporin 205kD): involved in, IMP PMID:20547758
- Tnpo-SR (Transportin-Serine/Arginine rich): involved in, IDA PMID:12134081; IBA; IEA
- Nup153 (Nucleoporin 153kD): involved in, IMP PMID:17682050; IMP PMID:20547758; IBA
- Nup107 (Nucleoporin 107kD): involved in, IMP PMID:20547758; IBA
- Kap-alpha3 (karyopherin alpha3): involved in, IMP PMID:23840889; IEA
- Ipo9 (Importin 9): involved in, IMP PMID:33632744; IBA
- Tnpo (Transportin): involved in, IEA; ISS; IBA

Genes annotated directly: involved in, IEA (4):
- alphaKap4 (alpha Karyopherin-4)
- Kap-alpha1 (karyopherin alpha1)
- Mgtor (Megator)
- Pen (Pendulin)

Genes annotated directly: involved in, IBA; IEA (5):
- cdm (cadmus)
- CG10950 (uncharacterized protein)
- Ntf-2 (Nuclear transport factor-2)
- Ntf-2r (Nuclear transport factor-2-related)
- Ran (Ran)

Genes annotated directly: involved in, IBA (12):
- CG14712 (uncharacterized protein)
- Nup133 (Nucleoporin 133kD)
- Ripalpha (RPA-interacting protein alpha)
- CG10286 (uncharacterized protein)
- Nup62 (Nucleoporin 62kD)
- Nup154 (Nucleoporin 154kD)
- Nup188 (Nucleoporin 188kDa)
- Nup93-2 (Nucleoporin 93kD-2)
- CG13926 (uncharacterized protein)
- CG43711 (uncharacterized protein)
- Impbeta11 (Importin beta11)
- Ran-like (Ran-like)

Genes annotated directly: involved in, IEA; IBA (4):
- Apl (Apollo)
- Arts (Artemis)
- CG8219 (uncharacterized protein)
- Karybeta3 (Karyopherin beta 3)

Shown not to apply (1):
- Nup44A (Nucleoporin at 44A): involved in, IMP PMID:20547758

Further genes annotated to more specific terms (2):
Nup35 Rcc1

GO term: protein import into nucleus
The directed movement of a protein from the cytoplasm to the nucleus.
Identifier: GO:0006606
Synonyms: establishment of protein localization to nucleus; protein import into cell nucleus; protein nucleus import; protein transport from cytoplasm to nucleus
Parent terms: is a intracellular protein transport; is a protein localization to nucleus; is a import into nucleus; is a establishment of protein localization to organelle
Child terms with annotated genes: NLS-bearing protein import into nucleus (11)
